# Aneurysm of iliac artery

Organism: Homo sapiens
Source: Enrichr library PheWeb 2019
Set type: genes mapped to variants associated with a trait
Resource: http://pheweb.sph.umich.edu/

Genes (13):
- ANP32B (acidic nuclear phosphoprotein 32 family member B)
- ARG1 (arginase 1)
- BCR (BCR activator of RhoGEF and GTPase)
- C6orf132 (chromosome 6 open reading frame 132)
- CSNK1G3 (casein kinase 1 gamma 3)
- ESF1 (ESF1 nucleolar pre-rRNA processing protein)
- IL1RAPL2 (interleukin 1 receptor accessory protein like 2)
- KLHL1 (kelch like family member 1)
- LRP1B (LDL receptor related protein 1B)
- MPDZ (multiple PDZ domain crumbs cell polarity complex component)
- OSBPL6 (oxysterol binding protein like 6)
- SH3PXD2A (SH3 and PX domains 2A)
- SMYD3 (SET and MYND domain containing 3)
